microRNA set: mir-28
Species: Homo sapiens
Database: miEAA, miRBase Family precursor

microRNAs (3):
- hsa-mir-151a
- hsa-mir-151b
- hsa-mir-28
